Organism: Homo sapiens
Source: Enrichr library GWAS Catalog 2025
Set type: genes mapped to variants associated with a trait
Resource: https://www.ebi.ac.uk/gwas

Genes (39):
ADGRL2 AGMO APOC1 APOE BMP7 CCSER2 CRIPT CTDP1 CYP2A6 DDX49 DGKB DNAAF5 DTWD2 EXOC1 GLIS3 GMNC IL34 MINAR1 MTBP MTHFS MTMR3 NECTIN2 NFATC1 NRG1 OLFM4
OSTN PCDH8 PTPRD SOCS5 SUN1 TFAP2C TMEM63C TOMM40 TTC28 UNC5C UPP2 URI1 ZDHHC22 ZNF536

Set: CEREBROSPINAL P-TAU181P LEVELS
